Gene set: MG(0:0/20:3(5Z,8Z,11Z)/0:0)
Species: Homo sapiens
Database: Harmonizome dataset HMDB Metabolites of Enzymes
Link: http://www.hmdb.ca/metabolites/HMDB11546
Set type: metabolite
Association: protein-metabolite associations by manual literature curation
Measurement: association by literature curation

Genes (8):
ENPP6 MOGAT2 MGLL ACP6 AGK MOGAT3 LIPE MOGAT1
